Disease: SPONDYLOCOSTAL DYSOSTOSIS, AUTOSOMAL RECESSIVE 2
Species: Homo sapiens
Database: DisGeNET, all sources
UMLS: C1837549
Class: Disease or Syndrome

Score 0.3 or more (5):
- MESP2 (mesoderm posterior bHLH transcription factor 2)
- DLL3 (delta like canonical Notch ligand 3)
- RIPPLY2 (ripply transcriptional repressor 2)
- HES7 (hes family bHLH transcription factor 7)
- LFNG (LFNG O-fucosylpeptide 3-beta-N-acetylglucosaminyltransferase)

Score 0.1 to 0.3 (1):
- TBX6 (T-box transcription factor 6)

Score below 0.1, mostly text-mined (1):
JAG1
